# ZNF684 (zinc finger protein 684)

Organism: Homo sapiens
Source: ChEA3 tissue library, all tissues
Content: genes co-expressed with the factor in samples of this tissue

Co-expressed genes (300):
TCF23, AP006285.1, AP006285.2, RP11-307A17.2, TMEM213, TRIM73, C2orf92, RP11-15G8.1, CYP3A43, RP11-1016B18.1, PDE6A, STRC, C1orf167, ZNF99, NCMAP, OR7D2, TMEM105, AC156455.2, YWHAQP5, LHFPL5, CEACAM22P, C2orf81, MTFMT, CCDC38, USHBP1,
FOXL2NB, CCDC150, MORN3, RP1-76C18.1, ZNF665, AC008565.1, AP4S1, OPRD1, IZUMO2, RP3-499B10.3, ALG11, ASB18, CRX, TMEM116, CTC-281F24.3, ZNF785, ZNF969P, CABP4, RP11-566K19.12, ZBTB8B, TRMT10B, AC016712.1, RP11-515E23.1, PPP5D1P, HCAR1,
RP5-1000K24.2, MTND4P30, FBXO27, ATP1A4, OTUD6A, ZNF527, P2RX5-TAX1BP3, RP11-169L17.3, LGSN, GTF2IP7, CTD-2521M24.4, AC010287.1, RP11-44F14.1, PCDHGA8, MANSC1, ADGRD2, PKD1L2, ZNF90, ZNF674, AC110926.4, TSLIG3C, CEP76, RP1-34L19.1, SKA1, OLA1P3,
RP1L1, FER1L5, KCNG4, DOCK8-AS1, CYP27C1, CTB-167G5.6, RP11-266L9.1, SPATA6L, MKRN9P, PCDHB1, CA5A, CATIP, POLN, RP11-286N22.8, CRPPA, RP11-648O15.1, RP11-455G16.1, RAD51D, CFAP92, GSDMA, AC000367.1, ZBTB8A, CFAP97D1, AP003068.18, CTD-2245F17.3,
FBXO48, RP11-551L14.4, GALR1, ZNF273, CATSPER2, MRLN, TMPRSS11BNL, SLC25A45, SLC24A4, ZNF716, TRA2A, MAP3K15, MRPS17, DDX50P1, RP11-74M13.4, SAG, APOC1P1, CEP112, NIM1K, ZNG1E, RP11-646I6.3, CATSPERG, AC005176.2, HYPK, CNR2,
AMD1P4, RP11-111M22.2, KIR3DX1, ZNF713, AP5S1, CYB5R5, PABPC1P11, POU5F2, RP11-570L14.1, RP5-961K14.2, LDHAL6CP, SIGLEC8, TMEM192, TMEM68, RP11-362F19.2, LETM2, ZNF486, XPNPEP3, CA6, PLEKHD1, AC111200.2, FAAP24, F2RL3, ZNF850, ZNF568,
AC063976.7, ZNF382, C17orf75, MYCBPAP, FAM221A, ZNF793, MCF2L2, HTR3B, CFAP74, ZNF385C, DHODH, UBE2B, CRYBB2P1, RP11-153M7.3, ACOXL, ZNF774, CD300LD, ACBD7, AP005901.1, DIS3L, STPG1, ZNF100, CTC-543D15.1, RP11-44D5.1, TRAPPC2,
NPFFR1, EFCAB12, SLC25A16, SDCCAG8, SPRYD4, LRRC36, AC005281.1, KCNA7, ABHD1, OLA1P2, ASPA, SLC1A6, CATSPERB, SLC14A2, SMIM8, GRM6, MMS22L, HOGA1, MPV17L, LINC02898, TOGARAM2, EIF3EP2, NSUN6, RP11-2I17.1, RP11-345J4.5,
KCNMB3, ZNF169, AC083899.1, TOR1AIP2, ZNF626, PRSS27, CCDC157, RP11-347C12.3, INGX, SLC19A4P, NUGGC, EFCAB3, HTN1, PLA2G2C, OR4A14P, VWA5B1, RP11-217O12.1, SMIM31, WDR97, MRPL48, RAD52, SIGLEC11, GSTO2, SLC36A2, RGPD5,
CCL28, XKR5, LDHBP1, CCNB3P1, AC004813.1, CTD-2206N4.4, HAP1, ZNF442, RRN3P1, EFCAB11, RP11-177B4.1, GABPB2, DRC8, KCNV1, PGBD4, C5AR2, ZIM3, PAAF1, EXD1, AC074019.2, FADS6, ZNF570, ZNF835, ZNF726, MRPS17P1,
PCDHA9, PIGP, PRSS40A, EEF1A1P30, SFXN2, RP11-617J18.1, ZNF843, TMEM236, PACRGL, AL365202.1, MDS2, HAUS2, TYW5, TTC16, FAM153CP, TRPV1, CCDC122, AC012454.4, UEVLD, SEC14L6, RPS6P20, MOGAT3, CCDC27, MSANTD1, SAR1A,
ZKSCAN3, RP11-820K3.3, CTD-3105H18.14, CIBAR1P2, CMB9-22P13.1, CCDC30, LINC02210, EXOC3L2, C2orf68, PTGES3L, RPP14, BLOC1S3, RP11-794C22.2, CYP20A1, ANKS4B, HMGB1P8, RP11-586D19.1, ZSWIM7, TMEM266, MCOLN3, TLCD2, ZC3H12B, AC009967.3, MIXL1, ZNF383
